voltage-gated potassium channel activity involved in cardiac muscle cell action potential repolarization
Homo sapiens, Gene Ontology annotations

Enables the transmembrane transfer of a potassium ion by a voltage-gated channel through the plasma membrane of a cardiac muscle cell contributing to the repolarization phase of an action potential. A voltage-gated channel is a channel whose open state is dependent on the voltage across the membrane in which it is embedded.

Identifier: GO:0086008
Parent terms: is a voltage-gated potassium channel activity
Child terms with annotated genes: voltage-gated potassium channel activity involved in bundle of His cell action potential repolarization (1); voltage-gated potassium channel activity involved in atrial cardiac muscle cell action potential repolarization (4); voltage-gated potassium channel activity involved in SA node cell action potential repolarization (1); voltage-gated potassium channel activity involved in ventricular cardiac muscle cell action potential repolarization (12)
Aspect: molecular function
Evidence codes: IDA direct assay; IMP mutant phenotype; TAS traceable author statement

Genes annotated directly (4):
- KCND3 (potassium voltage-gated channel subfamily D member 3): enables, TAS PMID:26016905
- KCNE1 (potassium voltage-gated channel subfamily E regulatory subunit 1): contributes to, IDA PMID:10400998
- KCNJ2 (potassium inwardly rectifying channel subfamily J member 2): enables, IMP PMID:11371347
- KCNQ1 (potassium voltage-gated channel subfamily Q member 1): enables, IMP PMID:12522251

Complexes and other annotated entities (1):
- KCNQ1-KCNE1 I(Ks) channel complex: enables, IDA PMID:19521339

Further genes annotated to more specific terms (10):
KCNA5, KCNE2, KCNE3, KCNE4, KCNE5, KCNH2, KCNJ3, KCNJ5, KCNJ8, SCN2B
